GO term: erythropoietin receptor binding
Species: Sus scrofa
Database: Gene Ontology annotations
Description: Binding to an erythropoietin receptor.
Identifier: GO:0005128
Parent terms: is a cytokine receptor binding
Aspect: molecular function
Evidence codes: IBA biological aspect of ancestor; IEA electronic annotation; ISS sequence or structural similarity

Genes annotated directly (3):
- RNF41 (ring finger protein 41): enables, IEA
- RHEX (regulator of hemoglobinization and erythroid cell expansion): enables, IEA
- EPO (erythropoietin): enables, IEA; ISS; IBA
